ABalpaaapa
Caenorhabditis elegans, Alliance of Genome Resources curated wild-type expression

embryonic cell

Identifier: WBbt:0006618
Parent terms: is a embryonic cell

Genes expressed here (3):
- anmt-2 (Nicotinamide N-methyltransferase): (Nematoda Life Stage, in situ reporter) PMID:11997343
- egl-18 (Putative transcription factor egl-18): (Nematoda Life Stage, in situ reporter) PMID:11532911
- elt-6 (Transcription factor elt-6): (Nematoda Life Stage, in situ reporter) PMID:11532911
